# Cancer stem cell, Undefined, Colon Cancer

Organism: Mus musculus
Source: CellMarker 2.0
Tissue: Undefined
Condition: Colon Cancer

Marker genes (7):
- Alcam (activated leukocyte cell adhesion molecule): reported as CD166; review (PMID 23540661)
- Cd44 (CD44 antigen): review (PMID 23540661)
- Cd47 (CD47 antigen (Rh-related antigen, integrin-associated signal transducer)): review (PMID 23540661)
- Epcam (epithelial cell adhesion molecule): review (PMID 23540661)
- Flot2 (flotillin 2): review (PMID 23540661)
- Lgr5 (leucine rich repeat containing G protein coupled receptor 5): review (PMID 23540661)
- Prom1 (prominin 1): reported as CD133; review (PMID 23540661)

Papers: Strategies for isolating and enriching cancer stem cells: well begun is half done. Stem cells and development 2013 (PMID 23540661)
